negative regulation of signaling (GO:0023057)
Caenorhabditis elegans, WormEnrichr library GO Biological Process AutoRIF Predicted zscore

Set type: genes predicted for the term from their co-expression with genes already linked to it

Genes (200):
abts-3, acy-1, acy-2, aex-3, amt-3, arcp-1, arrd-17, arrd-6, avr-14, B0198.3, bam-2, bug-1, C29H12.6, C35E7.2, cab-1, cah-2, cah-6, cal-4, camt-1, ccb-1, cdka-1, cest-19, cfi-1, cha-1, che-12,
che-7, ckk-1, ckr-2, cla-1, clh-2, clip-1, cmk-1, cpna-5, ctbp-1, daf-19, daf-5, dgk-1, dgk-3, dgk-5, DH11.5, dlk-1, dmsr-1, dmsr-8, dop-2, dop-5, dyc-1, dyn-1, egl-19, egl-2, egl-30,
egl-8, exc-7, exp-2, F10E7.9, F20D6.8, F21C10.3, F21D12.3, F26F12.3, F28E10.1, F32B5.7, F33G12.6, F54E4.3, F54G2.1, fmil-1, frm-3, frm-8, gar-2, gar-3, gbb-1, glb-24, glc-3, glr-5, gpa-7, gpcp-1, gpr-158,
H01G02.3, H10E21.5, hda-4, hif-1, hlh-30, ida-1, ilcr-1, inx-1, jip-1, jnk-1, jph-1, K02A6.3, K05F1.6, K09F5.6, kcnl-1, kin-1, kin-29, lad-2, ldb-1, lgc-39, lin-14, lin-59, M02E1.1, M03C11.1, madd-4,
mapk-15, marc-5, max-1, mec-2, mfsd-6, mgl-3, miz-1, mpz-1, nca-2, ncx-4, nep-11, nep-21, nep-26, nhr-1, nlr-1, npr-2, nrsn-1, nrx-1, nssp-70, olrn-1, pac-1, pde-1, pde-4, pdfr-1, pef-1,
pghm-1, pitp-1, plc-1, pll-1, plx-2, prhg-1, ptl-1, ptp-1, ptp-3, qui-1, rbf-1, rga-6, rgs-1, rgs-6, sad-1, seb-3, sem-4, shk-1, sipa-1, slo-1, sma-9, snt-4, sol-1, spv-1, sue-1,
syd-1, T12A7.2, T13H5.1, T28D6.4, T28D6.5, tag-180, tbc-16, tom-1, tpa-1, trk-1, trp-2, twk-17, twk-2, twk-43, tyra-3, ubc-17, unc-1, unc-10, unc-103, unc-104, unc-13, unc-14, unc-16, unc-18, unc-2,
unc-36, unc-41, unc-43, unc-7, unc-70, unc-73, unc-77, unc-79, unc-80, unc-9, W03G11.4, W05H12.1, W06H8.6, Y106G6G.2, Y43F8C.3, Y54G2A.26, Y64G10A.7, Y73F8A.5, Y97E10AR.1, zag-1, ZC581.9, zfh-2, zfp-1, ZK265.7, ZK287.1
